Organism: Drosophila melanogaster
Source: FlyBase phenotype annotations (phenotypic class, or the anatomical structure affected)

Genes whose perturbation gives this phenotype (1):
- nub (nubbin): nub<1> PMID:7768195; nub<Prl> PMID:7768195; nub<2> PMID:7768195

Phenotype: posterior notal wing process
Posteriorly located process of the scutum that extends to into the wing hinge where it articulates with the 1st and 4th axillary sclerites.
Identifier: FBbt:00004586
Synonyms: PNWP
Parent terms: is a notal wing process
